Cell type: Olfactory bulb, Brain
Species: Mus musculus
Database: singleCellBase
Papers: DISC:a highly scalable and accurate inference of gene expression and structure for single-cell transcriptomes using semi-supervised deep learning
Tissue: Brain

Markers, PMID 32650816 (1):
Deptor
